Organism: Homo sapiens
Source: MSigDB 2026.2.Hs, Human Phenotype Ontology

Members (43):
ACTA1, AHDC1, ALAD, AMOTL1, ARSL, BCHE, CSF2RA, CSF2RB, DOCK11, DPYD, DST, FASTKD5, FDXR, GAA, GCSH, GLI2, GNPTAB, HMGCR, HPDL, IGHMBP2, MT-TE, MTM1, MYH11, NDUFAF8, POLR1B,
PRIM1, PRPS1, SCO2, SLC25A46, SLC52A3, SMPD1, TBCD, TBK1, TEFM, TFG, TICAM1, TLR3, TRAF3, TRMU, TSEN54, UNC13A, UNC93B1, USP18

Gene list: HP_RESPIRATORY_FAILURE_REQUIRING_ASSISTED_VENTILATION
Respiratory failure requiring assisted ventilation. A state of respiratory distress that requires a life saving intervention in the form of gaining airway access and instituting positive pressure ventilation. [https://orcid.org/0000-0002-7440-8864, PMID:18710593, PMID:28620428]
Exact source: HP:0004887
